ERF10 binding targets
Arabidopsis thaliana, Plant Cistrome DAP-seq (O'Malley et al. 2016)

Family: AP2EREBP
Product: ERF domain protein 10
GEO sample: GSM1925084
Assay: DAP-seq on PCR-amplified, unmethylated leaf genomic DNA
Peaks: 1889
Target rule: peak summit from 1,000 bp upstream to 200 bp downstream of the gene start

Genes with a peak near their start (716):
2-Cys Prx B, ABCG31, ABCI11, ABCI7, ABO5, ACD11, ACR11, ADS2, AFH14, AGL62, AGL93, AGO1, AHG2, AlaAT1, ALKBH2, ALMT9, ANT1, AOX1A, AOX1B, APC8, APK2A, ARL1, ARP5, AT-IE, AT1G01870,
AT1G01910, AT1G01920, AT1G02960, AT1G03280, AT1G03810, AT1G03940, AT1G04445, AT1G04770, AT1G04778, AT1G04930, AT1G04945, AT1G05925, AT1G05930, AT1G06840, AT1G07070, AT1G08270, AT1G08280, AT1G11220, AT1G11540, AT1G11630, AT1G11640, AT1G11930, AT1G12030, AT1G12170, AT1G12180,
AT1G13380, AT1G13610, AT1G14205, AT1G14225, AT1G14686, AT1G15150, AT1G15710, AT1G15930, AT1G16650, AT1G18270, AT1G18680, AT1G19230, AT1G19470, AT1G19680, AT1G19960, AT1G20290, AT1G20300, AT1G20515, AT1G21327, AT1G21770, AT1G23037, AT1G23390, AT1G26100, AT1G26290, AT1G27050,
AT1G27060, AT1G27135, AT1G27880, AT1G28080, AT1G28540, AT1G29950, AT1G29951, AT1G29952, AT1G30845, AT1G31870, AT1G32172, AT1G32530, AT1G33250, AT1G33415, AT1G34580, AT1G34630, AT1G36070, AT1G42480, AT1G44920, AT1G45110, AT1G47497, AT1G48200, AT1G48210, AT1G48750, AT1G49170,
AT1G49680, AT1G50510, AT1G51405, AT1G51550, AT1G51570, AT1G51580, AT1G52390, AT1G53325, AT1G53330, AT1G54670, AT1G54680, AT1G55205, AT1G55880, AT1G55890, AT1G55930, AT1G56060, AT1G56140, AT1G56180, AT1G58060, AT1G61770, AT1G62422, AT1G62730, AT1G62790, AT1G62970, AT1G63980,
AT1G64618, AT1G64620, AT1G65020, AT1G65070, AT1G65080, AT1G65230, AT1G65240, AT1G67785, AT1G67792, AT1G68500, AT1G69000, AT1G71180, AT1G71370, AT1G71730, AT1G71740, AT1G71850, AT1G72160, AT1G72170, AT1G72900, AT1G73050, AT1G73110, AT1G73550, AT1G74050, AT1G75000, AT1G76920,
AT1G78265, AT1G79070, AT1G79075, AT1G79420, AT1G79915, AT1G80325, AT1G80470, AT1G80720, AT2G01010, AT2G01020, AT2G01021, AT2G01023, AT2G01610, AT2G02061, AT2G02370, AT2G03180, AT2G04090, AT2G04790, AT2G05812, AT2G08986, AT2G10608, AT2G13440, AT2G14860, AT2G16365, AT2G16510,
AT2G16586, AT2G16710, AT2G17350, AT2G17360, AT2G18200, AT2G18930, AT2G19180, AT2G20360, AT2G21237, AT2G21690, AT2G21700, AT2G23070, AT2G23540, AT2G24060, AT2G25800, AT2G27290, AT2G28460, AT2G28600, AT2G30000, AT2G31018, AT2G31920, AT2G32600, AT2G33550, AT2G33847, AT2G34360,
AT2G34530, AT2G34970, AT2G35410, AT2G35450, AT2G35460, AT2G35540, AT2G35580, AT2G35880, AT2G36670, AT2G38330, AT2G39280, AT2G39630, AT2G40450, AT2G41120, AT2G41130, AT2G42020, AT2G42770, AT2G42780, AT2G43140, AT2G44370, AT2G44630, AT2G44640, AT2G44660, AT2G45520, AT2G45530,
AT2G46930, AT2G47250, AT2G47530, AT2G47844, AT2G47850, AT2G48130, AT3G01960, AT3G02080, AT3G02420, AT3G02430, AT3G02530, AT3G02590, AT3G02645, AT3G02650, AT3G02760, AT3G03130, AT3G03150, AT3G03160, AT3G03180, AT3G03230, AT3G04525, AT3G04732, AT3G05540, AT3G05545, AT3G05570,
AT3G05937, AT3G06570, AT3G06950, AT3G07870, AT3G08530, AT3G08630, AT3G08640, AT3G09060, AT3G09585, AT3G09630, AT3G09670, AT3G10680, AT3G10986, AT3G11250, AT3G12390, AT3G13740, AT3G15010, AT3G16300, AT3G17675, AT3G18190, AT3G18230, AT3G18310, AT3G19360, AT3G19508, AT3G19630,
AT3G21290, AT3G23600, AT3G23940, AT3G24068, AT3G24516, AT3G25580, AT3G25790, AT3G25805, AT3G26147, AT3G26580, AT3G26700, AT3G28330, AT3G29300, AT3G29305, AT3G41762, AT3G41768, AT3G41979, AT3G42660, AT3G44830, AT3G45310, AT3G45880, AT3G46080, AT3G48620, AT3G48800, AT3G48810,
AT3G48940, AT3G49080, AT3G49100, AT3G49210, AT3G49490, AT3G50790, AT3G51190, AT3G52470, AT3G52765, AT3G53270, AT3G54250, AT3G54510, AT3G54630, AT3G55580, AT3G55600, AT3G56200, AT3G56870, AT3G57210, AT3G57220, AT3G58110, AT3G58140, AT3G58600, AT3G58610, AT3G58660, AT3G58760,
AT3G59890, AT3G60200, AT3G60270, AT3G60410, AT3G61010, AT3G62710, AT4G00905, AT4G02370, AT4G02655, AT4G03100, AT4G03950, AT4G04925, AT4G05090, AT4G05632, AT4G07786, AT4G07932, AT4G08867, AT4G09160, AT4G09630, AT4G09649, AT4G10740, AT4G11160, AT4G11270, AT4G11790, AT4G12240,
AT4G13010, AT4G13590, AT4G13720, AT4G13820, AT4G14240, AT4G14820, AT4G15810, AT4G15820, AT4G16215, AT4G16748, AT4G17540, AT4G19150, AT4G19400, AT4G20095, AT4G21065, AT4G22350, AT4G24175, AT4G24880, AT4G25170, AT4G27090, AT4G27100, AT4G27530, AT4G29410, AT4G29415, AT4G31060,
AT4G32060, AT4G32250, AT4G33355, AT4G34265, AT4G36750, AT4G38030, AT4G38040, AT4G39230, AT4G39235, AT4G39240, AT4G39590, AT5G01760, AT5G02090, AT5G02450, AT5G02570, AT5G03030, AT5G03090, AT5G03460, AT5G03944, AT5G04000, AT5G04160, AT5G04170, AT5G04420, AT5G05240, AT5G05370,
AT5G05910, AT5G06360, AT5G06810, AT5G07650, AT5G10060, AT5G10340, AT5G10890, AT5G11850, AT5G14011, AT5G14050, AT5G14440, AT5G14450, AT5G14680, AT5G14720, AT5G16235, AT5G16860, AT5G17070, AT5G17262, AT5G19110, AT5G20370, AT5G20740, AT5G22140, AT5G22150, AT5G23250, AT5G24500,
AT5G26830, AT5G37050, AT5G37667, AT5G38212, AT5G38360, AT5G38780, AT5G38980, AT5G39020, AT5G40190, AT5G40660, AT5G40670, AT5G42120, AT5G42420, AT5G43245, AT5G43590, AT5G44450, AT5G45200, AT5G47090, AT5G47930, AT5G48240, AT5G48590, AT5G49138, AT5G49430, AT5G49435, AT5G49560,
AT5G50460, AT5G50860, AT5G51110, AT5G51770, AT5G53010, AT5G53895, AT5G55060, AT5G55580, AT5G55610, AT5G55855, AT5G57410, AT5G58030, AT5G58480, AT5G59060, AT5G59070, AT5G59770, AT5G59970, AT5G60548, AT5G62080, AT5G63380, AT5G63520, AT5G64320, AT5G65560, AT5G65570, AT5G65615,
AT5G65900, AT5G66390, AT5G66840, AT5G67170, AT5G67411, AT5G67430, ATE2, ATPC2, ATPUP13, AtS40-3, B73, BBX30, BGLU46, BIM2, BSK1, BXL1, bZIP16, CalS7, CAP1, CAT5, CCS, CDC48C, CFM2, CIL, CIPK18,
CKA3, CKB1, CKX3, CLH1, CMT2, CRCK2, CSLB01, CSLE1, CSR1, CYP38, CYP707A4, CYP71B21, CYP79F2, DAU2, DDB2, DEAR2, DEG9, DEL1, DFO, DHNAT2, DREB2B, DRS1, DYW1, E2F3, EDA4,
EIF3B-2, ELF9, emb1473, EMB1873, EMB2219, ENO1, ENODL17, ENODL19, ENODL2, ENODL7, EPS1, ERF10, ERF71, ERF9, EXL2, EXO70B2, EXO84B, EXPA9, FADA, FAS2, FBA4, FH4, FHY1, FIP1, FKBP15-2,
FRI, FTRA1, GA3OX4, GAF1, GAMMA-TIP, GAUT3, GCH, GCL2, GEA6, GH9B5, GIK, GPAT6, GRIK2, GSL1, GSTU12, GSTU13, HEB1, HIT1, HIT3, HKL1, HMA5, HRS1, HSP1, HVA22K, IM,
IMD1, IMD2, IMD3, IMPL1, IMS1, IQD5, ISPF, J20, KRP2, KT5, LBD4, LKP2, LON3, LOX1, LPA3, LRX3, LSP1, LSU1, LSU2, LSU3, LUL3, MAML-4, MAPKKK18, MCM8, MDAR1,
MEE12, MGP3, MGT4, MIR864, MRB1, MS5, MSL6, MTO2, MTR4, NAC004, NAC086, NAGS2, NAP7, NBP35, NEK3, NF-YC7, NHL25, NPX1, NQR, NRAMP3, NUDT21, NUDX25, OGG1, ORP1A, OSM34,
OTP43, PABN1, PCR1, PDX2, PEX13, PFC1, PFK5, PGP1, PHB4, Phox4, PHT3;1, PHT4;2, PIN1, PIRL2, PLDBETA1, PP2-A1, PP2-A15, PP2-B10, PRA1.E, PRF1, PRF3, PRF5, PRMT10, PSAH-1, PTP1,
PUB24, PUP10, PYL13, RAB1C, RABH1c, RBP45B, REV7, RFNR1, RH1, RHB1A, RLP34, RLP45, RSW10, RTM2, SAMBA, SAR1, SCO1, SEF, SGR9, SHW1, SIP2, SIRANBP, SK13, SK21, SKOR,
sks5, SLP1, SMT1, SNRK2.1, SP1L4, SPDS2, SPL2, SQE3, SR34b, SRO2, STE1, STT3A, TAFII21, TAR1, TBL45, TERT, Tic20-I, Tic20-II, TIL1, TMN7, TPS11, TRO, UBC37, UBP18, UBP2,
UBP7, UCP3, UGE2, UGT85A7, UNE18, UPL1, VSR7, WIP3, WRKY24, WRKY26, WRKY58, WRKY7, XIF, XT1, XXT4, Y14
